# Multisystemic Smooth Muscle Dysfunction Syndrome

Organism: Homo sapiens
Source: Rat Genome Database disease ontology annotations
Evidence codes: IAGP association of genotype and phenotype

Genes annotated directly (2):
- ACTA2 (actin alpha 2, smooth muscle): IAGP from ClinVar; IAGP from OMIM; IAGP from ClinVar PMID:15138499; 5 more
- ACTA2-AS1 (ACTA2 antisense RNA 1): IAGP from ClinVar PMID:19409525

Identifier: DOID:9007900
Synonyms: congenital mydriasis with patent ductus arteriosus, thoracic aortic aneurysm, and vasculopathy; MSMDS; SMDYS; smooth muscle dysfunction syndrome
Parent terms: is a patent ductus arteriosus; is a thoracic aortic aneurysm; is a syndrome; is a Congenital Mydriasis
